Organism: Mus musculus
Source: MSigDB 2026.2.Mm, GO biological process

Members (85):
A1cf, Abca1, Abca5, Abca7, Abcc8, Abcg1, Acsl3, Adipoq, Angptl3, Angptl4, Anxa2, Apoa1, Apoa2, Apoa4, Apoa5, Apob, Apobec1, Apoc1, Apoc2, Apoc3, Apoe, Apoh, Apom, Arf1, Bloc1s6,
Ccdc22, Cd36, Ces1d, Ces1g, Cideb, Cnpy2, Commd1, Crp, Csk, Dgat1, Dgat2, Ehd1, Fabp1, Fabp2, Fbn1, Fech, Gpihbp1, Gpld1, Hnrnpk, Il19, Itgav, Itgb3, Khsrp, Lcat, Ldlr,
Ldlrap1, Lipa, Lipc, Lipg, Lmf1, Lpcat3, Lpl, Lrpap1, Mfsd2a, Mpo, Msr1, Mttp, Mylip, Nr1h2, Nr1h4, Pcsk9, Pla2g10, Pla2g12b, Pla2g2e, Pla2g3, Pla2g5, Pla2g7, Plagl2, Pltp, Pnlip,
Pnliprp1, Pnliprp2, Ppia, Rbm47, Scarb1, Soat1, Soat2, Trem2, Vldlr, Washc1

Gene set: GOBP_REGULATION_OF_PLASMA_LIPOPROTEIN_PARTICLE_LEVELS
regulation of plasma lipoprotein particle levels
Exact source: GO:0097006
